Organism: Homo sapiens
Source: Enrichr library Jensen DISEASES
Set type: genes associated with a disease
Resource: http://diseases.jensenlab.org/

Genes (13):
- COX6A1 (cytochrome c oxidase subunit 6A1)
- GBA2 (glucosylceramidase beta 2)
- ZFYVE26 (zinc finger FYVE-type containing 26)
- TMOD4 (tropomodulin 4)
- MTRFR (mitochondrial translation release factor in rescue)
- TMOD3 (tropomodulin 3)
- SPG21 (SPG21 abhydrolase domain containing, maspardin)
- DNAAF4 (dynein axonemal assembly factor 4)
- MED25 (mediator complex subunit 25)
- PALS1 (protein associated with LIN7 1, MAGUK p55 family member)
- JPH1 (junctophilin 1)
- CYP2U1 (cytochrome P450 family 2 subfamily U member 1)
- TRIM2 (tripartite motif containing 2)

Gene set: Amyotrophic lateral sclerosis type 5
